# Clonorchiasis

Organism: Homo sapiens
Source: DisGeNET, all sources
Class: Disease or Syndrome

Score 0.1 to 0.3 (2):
FAS FASLG

Score below 0.1, mostly text-mined (13):
- CTSB (cathepsin B)
- GOT2 (glutamic-oxaloacetic transaminase 2)
- CTSL (cathepsin L)
- CYP3A5 (cytochrome P450 family 3 subfamily A member 5)
- FCER2 (Fc epsilon receptor II)
- NOS2 (nitric oxide synthase 2)
- PLA2G4A (phospholipase A2 group IVA)
- TNF (tumor necrosis factor)
- YWHAE (tyrosine 3-monooxygenase/tryptophan 5-monooxygenase activation protein epsilon)
- PRDX6 (peroxiredoxin 6)
- AK3 (adenylate kinase 3)
- ACP6 (acid phosphatase 6, lysophosphatidic)
- PLB1 (phospholipase B1)

UMLS: C0009021
